Organism: Homo sapiens
Source: ChEA3 tissue library, brain
Content: genes co-expressed with the factor in samples of this tissue

Co-expressed genes (300):
AC092646.2, BRS3, SUMO1P2, KRT8P24, ZSCAN30, RPL31P58, XAGE2, ZNF644, RP11-24P24.1, STMN1, TADA1, DUSP5P2, LDHAL6CP, MARCKS, ZNF562, TECRL, PTEN, ANKRD10, MORF4L1, NDUFA3P3, ZNF300, PPP1CB, AEBP2, SRSF6, SNRPGP10,
CTD-2323K18.2, CSNK1A1, REV3L, DMTF1, FBXO4, ZBTB1, MMS22L, FGF10, RDH16, ZDHHC20P1, C6orf62, DPYSL2, ARHGAP15, PATE4, TBL1XR1, GHSR, DCUN1D4, SEC22B, GADL1, SRSF3, THUMPD1, NHSL1, FGD4, MRPS10P1, INTS6,
ACVR2A, TIGD1, EIF4E, TMEM33, CALM2, ERVW-1, CYSLTR2, SSX2, RP11-453N18.1, WSB1, ORC3, BNIP2, RP11-526A4.1, ZPBP2, SSBP2, ALPK1, NXNL2, FAM86KP, AL023806.1, CLK1, ETNK1, AP002962.1, CFAP69, DNAJC22, POTEC,
PPP1R12A, UBA6, CHD9, CLLU1, SDCBP, AL365202.1, SLC30A7, RP1-76C18.1, LCOR, C18orf54, ZNF124, ANKLE1, HTRA4, SCART1, LY75-CD302, SLC23A1, HTN1, GUSBP2, LINC02898, BAZ2B, PARP15, ZNF772, TASOR, MCTP2, ORC4,
ARID2, ADH4, TEX35, LGI1, KBTBD2, RIMKLB, TCF12, EPM2AIP1, PPIP5K2, LDHB, ZNF451, TMEM182, RP11-749H20.3, RP11-359H18.2, SLC35F1, RP11-153M7.3, IGDCC4, RP11-484L7.2, GCSAML, RP11-203I2.2, RFX3, SLC30A2, FMO5, NREP, DCP2,
CTD-2554C21.2, DYNAP, KLHL28, AC004076.7, TMEM41B, ACSM2A, ZNF260, DDX5, NPM1P26, DELEC1, IGFL4, MBIP, EYA3, RP11-157L3.11, ACSM2B, LCLAT1, LTN1, ZFHX4, RBMX, ZNF638, EML4, OCLN, ZFAT, HSD17B2, MYOM3,
SLC22A25, RP11-568K15.1, KDM5B, GALR1, ZNF780A, CTD-2045M21.1, SLFN12L, ZNF211, ZNF563, CAPS2, PEX11B, AKR1B15, HBP1, COX6CP8, CHP2, ZNF271P, ZNF286A, PCMTD1, ZNF292, HSF2, EYS, RANBP17, KCNE1, H3-3B, RP11-277I20.2,
TPH2, ALG1L10P, CACUL1, RP11-572P18.1, ZNF117, BNIP3L, AC008072.1, EPPIN, SLC35F5, BAG4, SRGAP2B, DCDC2, KCNE4, MRPL42, N4BP2L2, HYAL4, SRGAP2C, PUS7L, AF111168.1, TRAPPC3L, EYA4, WTAP, PAFAH1B2, ZNF669, PLSCR5,
REDIC1, TIA1, VNN3P, PON2, EIF1AY, ASB4, SULT1C5P, BROX, SPATA6L, VTA1, MRE11, SOS2, ANGPTL1, ADRB3, APOL4, PDCD4, CAPZA2, BMS1P2, AKAP13, BMS1P1, RP11-98J23.2, RP11-460G11.2, SBNO1, RFTN2, ANKRD20A19P,
RBPJ, PPP6R3, UBE2W, RP4-635E18.9, KIAA0408, NBPF14, OLA1P3, ATP10B, RSPRY1, RO60, BZW1, ZDHHC13, RPS4XP5, RP11-386I23.1, CASP2, NUDT19, ITGB8, CASP14, NIBAN3, RP11-157K17.5, SFMBT2, ASB3, CLN5, LILRB4, FNIP1,
YOD1, PHC3, TOB1, DENND4C, SLC44A5, ZNF471, PCDHA4, ATRX, SHISAL2A, ZNF785, PRR4, RP5-892G5.2, TET2, TEX9, PIGK, DDX3X, NIPBL, MORC4, GTF2IP7, PAN3, FBXO46, F2RL3, MARCHF6, CAPZA1, RP11-606P2.1,
NFIA, GTF2B, EIF4B, KLRC1, COPB1, CEP78, ANP32E, NUBPL, SUGT1, C4BPB, HIBCH, POU5F2, TMEM209, GNAI3, HPSE, TASL, TCF23, LSM12, SLC39A9, PTPN7, THOC2, JMJD1C, MTPAP, UGT1A1, CCDC30

Transcription factor: ZNF140 (zinc finger protein 140)
